Organism: Homo sapiens
Source: miEAA, GO Annotations indirect mature

microRNAs (92):
hsa-miR-3667-5p, hsa-miR-550b-2-5p, hsa-miR-191-5p, hsa-miR-6734-3p, hsa-miR-6779-5p, hsa-miR-4487, hsa-miR-330-5p, hsa-miR-152-5p, hsa-miR-658, hsa-miR-6804-5p, hsa-miR-3682-3p, hsa-miR-597-3p, hsa-miR-4645-5p, hsa-miR-514a-5p, hsa-miR-383-3p, hsa-miR-125b-5p, hsa-miR-558, hsa-miR-4646-3p, hsa-miR-6756-3p, hsa-miR-149-3p, hsa-miR-153-5p, hsa-miR-4747-5p, hsa-miR-3689b-3p, hsa-miR-6799-5p, hsa-miR-6785-5p,
hsa-miR-6743-3p, hsa-miR-6516-5p, hsa-miR-4314, hsa-miR-1-3p, hsa-miR-7703, hsa-miR-6868-3p, hsa-miR-326, hsa-miR-4728-5p, hsa-miR-3662, hsa-miR-6883-5p, hsa-miR-7106-5p, hsa-miR-3667-3p, hsa-let-7b-5p, hsa-miR-129-5p, hsa-miR-4502, hsa-miR-4646-5p, hsa-miR-3617-3p, hsa-miR-7-5p, hsa-miR-6499-3p, hsa-miR-193b-3p, hsa-miR-1272, hsa-miR-5690, hsa-miR-4793-3p, hsa-miR-7851-3p, hsa-miR-5092,
hsa-miR-4284, hsa-miR-6780a-5p, hsa-miR-676-3p, hsa-miR-24-3p, hsa-miR-619-5p, hsa-miR-3192-5p, hsa-miR-5186, hsa-miR-4537, hsa-miR-6506-5p, hsa-miR-8069, hsa-miR-5591-3p, hsa-miR-1273h-5p, hsa-miR-377-5p, hsa-miR-3679-3p, hsa-miR-182-3p, hsa-miR-30b-3p, hsa-let-7a-5p, hsa-miR-548ao-3p, hsa-miR-2355-3p, hsa-miR-548b-3p, hsa-miR-25-5p, hsa-miR-204-3p, hsa-miR-3689a-3p, hsa-miR-455-3p, hsa-let-7d-5p,
hsa-miR-660-5p, hsa-miR-6826-3p, hsa-miR-5196-5p, hsa-miR-490-3p, hsa-miR-501-5p, hsa-miR-4455, hsa-miR-6509-5p, hsa-miR-4673, hsa-miR-615-3p, hsa-miR-218-2-3p, hsa-miR-3160-3p, hsa-miR-4668-5p, hsa-miR-6086, hsa-miR-187-5p, hsa-miR-31-5p, hsa-miR-3127-3p, hsa-miR-3689c

microRNA set: thiosulfate sulfurtransferase activity (GO:0004792)
